GO Molecular Function Annotations 2025
Organism: Homo sapiens
Source: Harmonizome
curated annotations of genes with molecular functions

## NEDD8 ligase activity
Genes: MDM2, RBX1, RNF7

## cytoskeletal protein-membrane anchor activity
Genes: EPB41L3, JUP, SPTBN4, SYN1

## vitamin D 24-hydroxylase activity
Catalysis of the hydroxylation of C-24 of any form of vitamin D. (Gene Ontology, GO_0070576)
Genes: CYP1A1, CYP24A1, CYP3A4

## beta-1,4-mannosyltransferase activity
Catalysis of the transfer of a mannose residue to an oligosaccharide, forming a beta-(1->4) linkage. (Gene Ontology, GO_0019187)
Genes: ALG1

## 1-phosphatidylinositol-3-phosphate 5-kinase activity
Catalysis of the reaction: a 1-phosphatidyl-1D-myo-inositol 3-phosphate + ATP = a 1-phosphatidyl-1D-myo-inositol 3,5-bisphosphate + ADP + 2 H(+). (Gene Ontology, GO_0000285)
Genes: PIKFYVE, PIP5K1A, PIP5K1B

## tRNA-queuosine(34) galactosyltransferase activity
Genes: QTGAL

## mannosyl-glycoprotein endo-beta-N-acetylglucosaminidase activity
Catalysis of the endohydrolysis of the N,N'-diacetylchitobiosyl unit in high-mannose glycopeptides and glycoproteins containing the -[Man(GlcNAc)2]Asn-structure. One N-acetyl-D-glucosamine residue remains attached to the protein; the rest of the oligosaccharide is released intact. (Gene Ontology, GO_0033925)
Genes: ENGASE

## methylcrotonoyl-CoA carboxylase activity
Catalysis of the reaction: 3-methylbut-2-enoyl-CoA + ATP + bicarbonate = trans-3-methylglutaconyl-CoA + ADP + 2 H(+) + phosphate. (Gene Ontology, GO_0004485)
Genes: MCCC1, MCCC2

## chylomicron binding
Interacting selectively and non-covalently with a chylomicron, a large lipoprotein particle (diameter 75-1200 nm) composed of a central core of triglycerides and cholesterol surrounded by a protein-phospholipid coating. The proteins include one molecule of apolipoprotein B-48 and may include a variety of apolipoproteins, including APOAs, APOCs and APOE. (Gene Ontology, GO_0035478)
Genes: GPIHBP1

## methylthiotransferase activity
Catalysis of the addition of a methylthioether group (-SCH3) to a nucleic acid or protein acceptor. (Gene Ontology, GO_0035596)
Genes: CDK5RAP1, CDKAL1

## interleukin-17 binding
Interacting selectively and non-covalently with any member of the interleukin-17 family of cytokines. (Gene Ontology, GO_0019975)
Genes: IL12A

## nuclear progesterone receptor binding
Genes: PRMT2, TRERF1

## 1-alpha,25-dihydroxyvitamin D3 23-hydroxylase activity
Genes: CYP24A1, CYP3A4

## low-affinity IgG receptor activity
Genes: FCGR2B, FCGR3B

## GPI-anchor transamidase activity
Catalysis of the formation of the linkage between a protein and a glycosylphosphatidylinositol anchor. The reaction probably occurs by subjecting a peptide bond to nucleophilic attack by the amino group of ethanolamine-GPI, transferring the protein from a signal peptide to the GPI anchor. (Gene Ontology, GO_0003923)
Genes: GPAA1, PIGK

## inositol-1,4,5-trisphosphate 6-kinase activity
Catalysis of the reaction: D-myo-inositol 1,4,5-trisphosphate + ATP = D-myo-inositol 1,4,5,6-tetrakisphosphate + ADP + 2 H(+). (Gene Ontology, GO_0000823)
Genes: IPMK

## arachidonate 11,12-epoxygenase activity
Genes: CYP2J2

## C-X3-C chemokine receptor activity
Combining with a C-X3-C chemokine and transmitting the signal from one side of the membrane to the other to initiate a change in cell activity. A C-X3-C chemokine has three amino acids between the first two cysteines of the characteristic four-cysteine motif. (Gene Ontology, GO_0016495)
Genes: CX3CR1

## chemokine (C-C motif) ligand 7 binding
Interacting selectively and non-covalently with chemokine (C-C motif) ligand 7. (Gene Ontology, GO_0035717)
Genes: CCR1

## tRNA-uridine aminocarboxypropyltransferase activity
Genes: DTWD1, DTWD2

## N-acetyltaurine hydrolase activity
Genes: PTER

## inositol 1,4,5-trisphosphate-gated calcium channel activity
Genes: ITPR1, ITPR2, ITPR3

## ceramide glucosyltransferase activity
Catalysis of the reaction: UDP-glucose + N-acylsphingosine = UDP + D-glucosyl-N-acylsphingosine. (Gene Ontology, GO_0008120)
Genes: UGCG

## oleoyl-CoA ligase activity
Genes: ACSL1, ACSL5, SLC27A1, SLC27A4

## diphosphoinositol-polyphosphate diphosphatase activity
Catalysis of the reaction: diphospho-myo-inositol polyphosphate + H2O = myo-inositol polyphosphate + phosphate. (Gene Ontology, GO_0008486)
Genes: NUDT10, NUDT11, NUDT3, NUDT4, NUDT4B

## endothelin B receptor binding
Interacting selectively and non-covalently with an endothelin B receptor. (Gene Ontology, GO_0031708)
Genes: EDN1, EDN2, EDN3

## 2-alkenal reductase (NADPH) activity
Genes: PTGR1

## interleukin-3 receptor binding
Interacting selectively and non-covalently with the interleukin-3 receptor. (Gene Ontology, GO_0005135)
Genes: IL3

## thiosulfate-thiol sulfurtransferase activity
Genes: TSTD1

## cannabinoid receptor binding
Genes: CNRIP1

